# melanin biosynthetic process from tyrosine

Organism: Canis lupus familiaris
Source: Gene Ontology annotations
Aspect: biological process
Evidence codes: IBA biological aspect of ancestor; IEA electronic annotation

The chemical reactions and pathways resulting in the formation of melanin from other compounds, including tyrosine.

Genes annotated directly (2):
- SLC45A2 (solute carrier family 45 member 2): involved in, IBA; IEA
- DCT (dopachrome tautomerase): involved in, IBA; IEA

Identifier: GO:0006583
Synonyms: melanin anabolism from tyrosine; melanin formation from tyrosine; melanin synthesis from tyrosine
Parent terms: is a melanin biosynthetic process
